Set: Male infertility
Species: Homo sapiens
Database: Enrichr library DisGeNET
Set type: genes associated with a disease
Resource: https://www.disgenet.org

Genes (262):
CATSPER1, MTRR, GOLGA2P2Y, CLC, HSPB1, SLC16A7, SRY, ANXA5, CYP1B1, DMRT1, TEX11, BAX, PMS2, RAD23B, BPY2, MDM2, CPEB1, CFAP44, TNF, CYP1A1, CBL, BOLL, NOS2, HAP1, SOX9,
BSCL2, ERCC4, AMHR2, FSHB, LDHC, XRCC1, GGN, LAMA1, FKBP6, USP9Y, INSL3, ELP1, PON1, ATM, CASP9, KITLG, PLCZ1, NOS1, DNAI1, GCM2, CMPK2, GNRH1, HSFY2, CYP17A1, GATA4,
NME8, HOXD11, AURKC, SOX11, CYP19A1, BDNF, CST8, TSPY3, H2BW1, MEST, RBMXL2, DDX25, AZF1, TDRD7, FATE1, TSPY1, ADAMTS16, HSPA1B, ENO1, BCL2, STRC, CSTF2T, BPY2B, KIT, MMP7,
DNMT3L, EPPIN, TSPY4, TSC22D3, DAZ1, KRT18, ZFPM2, VAMP7, GSTM2, LIG4, TDRD1, ELOVL2, PDIA3, CSNK2A2, BRAF, SPATA16, PPP1CC, DAZL, PTPN11, TBC1D20, DNAAF5, PRM1, HPGDS, CAT, SLC26A8,
DDX4, DNAH1, RABL2B, CATSPER2, NOS3, TGFB3, GSTT1, ACSBG2, SELENOP, THRB, TSSK1B, LGR6, SPMAP2, DNMT1, CYP2B6, CST3, CNOT7, TSSK4, CLEC7A, MLH3, PIWIL2, PGAM4, GSTM1, CTNS, MTHFR,
TAF7L, EGR4, SEPTIN12, LHCGR, KLHL10, USP26, PUM2, PRY2, ESR2, PRM2, GSTP1, SBF1, MIR196A2, AZIN1, GADD45G, SLCO6A1, RBMY1A1, KMT2D, DRC5, XRCC3, CDC25A, NAT2, HSFY1, ALDH2, OGG1,
MAP2K1, DDX3Y, H1-7, BMAL1, TXN, CEP131, DAZ2, POLL, TP53, DNAI2, SPATA9, NPHP4, WT1, XPA, NR5A1, MIR383, PARPBP, WWOX, PICK1, AMH, NSUN7, APOB, PDE11A, CFTR, SMAD1,
DAZ4, MTR, GSTK1, DMWD, IGF2, ADGRG2, BPY2C, AR, SDHD, CMPK1, HSPA2, AGFG1, MSH5, DNMT3B, RIMS2, MIR320A, FAS, GPX4, CABYR, BRD2, CRISP2, RAG1, NANOS3, VDAC3, PIWIL1,
FSHR, DROSHA, LHB, PRDX5, HTC2, STX2, PIP, UTP14C, ERCC1, SOD2, RABL2A, ACE, PRDM9, TSPYL1, NFE2L2, HSPA1A, SOX3, DNAAF4, AHR, TNP1, ESR1, DICER1, PXT1, GTF2A1L, TSSK1A,
PICSAR, CREM, TSPY10, SLC9A8, NR0B1, GALNTL5, AHRR, CLOCK, NTRK1, SLC25A5, SOD3, CGA, NANOS2, POLG, MAP3K1, POC1A, ICR1, TYSND1, DMRT3, IL1RN, ERCC2, DAZ3, GAS6, UBE2B, MRC1,
SLC25A31, TAS1R3, PATE1, GNAT3, ENO4, HFE, SHBG, CS, SNRPN, GOLGA2P3Y, DEFB126, ATP6V0A2
